TAK-715
Homo sapiens, Harmonizome dataset LINCS KinomeScan Kinase Inhibitor Targets

Set type: small molecule
Association: kinase-small molecule associations by percent inhibition of kinase by small molecule
Measurement: chemical bioactivity

Genes (22):
- CSNK1E (casein kinase 1 epsilon)
- COQ8A (coenzyme Q8A)
- CIT (citron rho-interacting serine/threonine kinase)
- MAP4K4 (mitogen-activated protein kinase kinase kinase kinase 4)
- RIPK2 (receptor interacting serine/threonine kinase 2)
- CSNK1A1L (casein kinase 1 alpha 1 like)
- TGFBR1 (transforming growth factor beta receptor 1)
- CSNK1D (casein kinase 1 delta)
- COQ8B (coenzyme Q8B)
- ERBB4 (erb-b2 receptor tyrosine kinase 4)
- DDR1 (discoidin domain receptor tyrosine kinase 1)
- EGFR (epidermal growth factor receptor)
- NLK (nemo like kinase)
- GAK (cyclin G associated kinase)
- ACVR1B (activin A receptor type 1B)
- STK36 (serine/threonine kinase 36)
- TNIK (TRAF2 and NCK interacting kinase)
- YES1 (YES proto-oncogene 1, Src family tyrosine kinase)
- STK32B (serine/threonine kinase 32B)
- MINK1 (misshapen like kinase 1)
- MAP3K20 (mitogen-activated protein kinase kinase kinase 20)
- ACVR1 (activin A receptor type 1)
